# Trihexosylceramide (d18:1/12:0)

Organism: Homo sapiens
Source: Harmonizome dataset HMDB Metabolites of Enzymes
Set type: metabolite
Association: protein-metabolite associations by manual literature curation
Measurement: association by literature curation

Genes (62):
- A4GALT (alpha 1,4-galactosyltransferase (P1PK blood group))
- ABCA7 (ATP binding cassette subfamily A member 7)
- ACER1 (alkaline ceramidase 1)
- ACER2 (alkaline ceramidase 2)
- ASAH1 (N-acylsphingosine amidohydrolase 1)
- ASAH2 (N-acylsphingosine amidohydrolase 2)
- ASAH2B (N-acylsphingosine amidohydrolase 2B)
- B3GALNT1 (beta-1,3-N-acetylgalactosaminyltransferase 1 (Globoside blood group))
- B3GALT5 (beta-1,3-galactosyltransferase 5)
- B3GNT5 (UDP-GlcNAc:betaGal beta-1,3-N-acetylglucosaminyltransferase 5)
- CD1A (CD1a molecule)
- CD1B (CD1b molecule)
- CD1C (CD1c molecule)
- CD1D (CD1d molecule)
- CD1E (CD1e molecule)
- CERS1 (ceramide synthase 1)
- CERS5 (ceramide synthase 5)
- CERT1 (ceramide transporter 1)
- CPTP (ceramide-1-phosphate transfer protein)
- ENPP7 (ectonucleotide pyrophosphatase/phosphodiesterase 7)
- GALC (galactosylceramidase)
- GBA1 (glucosylceramidase beta 1)
- GBA2 (glucosylceramidase beta 2)
- GBGT1 (globoside alpha-1,3-N-acetylgalactosaminyltransferase 1 (FORS blood group))
- GLA (galactosidase alpha)
- GLTP (glycolipid transfer protein)
- GLTPD2 (glycolipid transfer protein domain containing 2)
- GM2A (ganglioside GM2 activator)
- GPAA1 (glycosylphosphatidylinositol anchor attachment 1)
- HEXA (hexosaminidase subunit alpha)
- HEXB (hexosaminidase subunit beta)
- KLRB1 (killer cell lectin like receptor B1)
- LBP (lipopolysaccharide binding protein)
- NPC2 (NPC intracellular cholesterol transporter 2)
- PIGA (phosphatidylinositol glycan anchor biosynthesis class A)
- PIGB (phosphatidylinositol glycan anchor biosynthesis class B)
- PIGC (phosphatidylinositol glycan anchor biosynthesis class C)
- PIGF (phosphatidylinositol glycan anchor biosynthesis class F)
- PIGG (phosphatidylinositol glycan anchor biosynthesis class G (EMM blood group))
- PIGH (phosphatidylinositol glycan anchor biosynthesis class H)
- PIGK (phosphatidylinositol glycan anchor biosynthesis class K)
- PIGL (phosphatidylinositol glycan anchor biosynthesis class L)
- PIGM (phosphatidylinositol glycan anchor biosynthesis class M)
- PIGN (phosphatidylinositol glycan anchor biosynthesis class N)
- PIGO (phosphatidylinositol glycan anchor biosynthesis class O)
- PIGP (phosphatidylinositol glycan anchor biosynthesis class P)
- PIGQ (phosphatidylinositol glycan anchor biosynthesis class Q)
- PIGS (phosphatidylinositol glycan anchor biosynthesis class S)
- PIGT (phosphatidylinositol glycan anchor biosynthesis class T)
- PIGU (phosphatidylinositol glycan anchor biosynthesis class U)
- PIGV (phosphatidylinositol glycan anchor biosynthesis class V)
- PIGW (phosphatidylinositol glycan anchor biosynthesis class W)
- PIGX (phosphatidylinositol glycan anchor biosynthesis class X)
- PIGY (phosphatidylinositol glycan anchor biosynthesis class Y)
- PIGZ (phosphatidylinositol glycan anchor biosynthesis class Z (Gwada blood group))
- PLEKHA8 (pleckstrin homology domain containing A8)
- PLEKHA8P1 (pleckstrin homology domain containing A8 pseudogene 1)
- SMPD1 (sphingomyelin phosphodiesterase 1)
- SMPD2 (sphingomyelin phosphodiesterase 2)
- SMPD3 (sphingomyelin phosphodiesterase 3)
- SMPD4 (sphingomyelin phosphodiesterase 4)
- UGCG (UDP-glucose ceramide glucosyltransferase)

Link: http://www.hmdb.ca/metabolites/HMDB04877
